# Rho GDP-dissociation inhibitor binding

Organism: Mus musculus
Source: Gene Ontology annotations
Aspect: molecular function
Evidence codes: IEA electronic annotation; IPI physical interaction; ISO sequence orthology; ISS sequence or structural similarity

Binding to a Rho GDP-dissociation inhibitor protein.

Genes annotated directly (4):
- Rac1 (Rac family small GTPase 1): enables, ISS; ISO
- Hsp90aa1 (heat shock protein 90, alpha (cytosolic), class A member 1): enables, ISO; IEA
- Plxnb3 (plexin B3): enables, IPI with Arhgdia PMID:20696765
- Rhoa (ras homolog family member A): enables, ISO

Identifier: GO:0051022
Synonyms: Rho GDI binding
Parent terms: is a GDP-dissociation inhibitor binding
